Nodular nonsuppurative panniculitis
Homo sapiens, Enrichr library Rare Diseases AutoRIF ARCHS4 Predictions

Set type: genes associated with a disease
Resource: https://amp.pharm.mssm.edu/geneshot/

Genes (200):
A1BG A1CF A2M ABCB11 ABCB4 ABCC6 ABCG5 ABCG8 ACAA1 ACOT12 ACOX2 ACSL1 ACSM2A ACSM2B ACSM5 ADH1A ADH1B ADH1C ADH4 ADH6 AFM AGT AGXT AKR1C4 ALB
ALDH4A1 AMBP ANG ANGPTL3 AOX1 APCS APOA5 APOC1 APOC2 APOC3 APOC4-APOC2 APOF APOH APOL6 ARG1 ASGR1 ASGR2 BAAT BHMT2 C1QC C1RL C1S C2 C3 C3P1
C4A C4B C4BPA C4B_2 C5 C6 C8A C8B C9 CCL15-CCL14 CFB CFH CFHR2 CFHR3 CFHR4 CFHR5 CFI CP CPB2 CREB3L3 CYP27A1 CYP2B6 CYP2C18 CYP2C8 CYP2C9
CYP2D6 CYP2E1 CYP4A11 CYP4A22 CYP4F12 CYP4F2 CYP8B1 DPYS EHHADH EPHX1 F11 F13B F2 F5 F7 F9 FCGRT FCN2 FGA FGB FGG FGL1 FMO3 FMO5 FTCD
G6PC1 GBP2 GCKR GJB1 GLUD1 GLYCTK GNMT GYS2 H6PD HAL HAO1 HAO2 HGD HGFAC HNF4A HNMT HPD HPN HPR HPX HRG HSD17B6 IL10RA IL13RA1 INHBC
ITIH1 ITIH2 ITIH3 ITIH4 KNG1 LRG1 MAOB MASP2 MAT1A MBL2 MGAT1 MLXIPL MST1 MST1P2 MTND4P20 NINJ1 NR1H4 NR1I2 NUCB1 ORM1 ORM2 OTC PAH PCK1 PCK2
PGLYRP2 PLG PLGLB2 PON1 POR PROC PRODH2 RP11-903H12.5 RP4-608O15.3 RP5-966M1.6 SAA4 SARDH SDS SEC16B SELENOP SERPINA1 SERPINA11 SERPINA4 SERPINA5 SERPINA7 SERPINC1 SERPIND1 SERPINF2 SERPING1 SLC22A1
SLC22A7 SLC25A47 SLC28A1 SLC2A2 SLC38A3 SLCO1B1 SLCO2B1 SQOR TAP1 TAT TDO2 TF TMBIM1 TMEM127 TMEM176A TMPRSS6 TMT1A TNFRSF14 UGT1A4 UGT2B10 UGT2B4 UGT2B7 UROC1 VTN XXBAC-BPG116M5.17
